Organism: Homo sapiens
Source: Enrichr library lncHUB lncRNA Co-Expression
Set type: genes whose expression correlates most with the named gene across public RNA-seq samples
Resource: https://amp.pharm.mssm.edu/lnchub/

Genes (100):
- SGCD (sarcoglycan delta)
- RTTN (rotatin)
- ITPKB (inositol-trisphosphate 3-kinase B)
- LGI3 (leucine rich repeat LGI family member 3)
- KRTAP5-2 (keratin associated protein 5-2)
- GPR143 (G protein-coupled receptor 143)
- MLANA (melan-A)
- ABCB5 (ATP binding cassette subfamily B member 5)
- SOCS6 (suppressor of cytokine signaling 6)
- FNDC10 (fibronectin type III domain containing 10)
- DET1 (DET1 partner of COP1 E3 ubiquitin ligase)
- LRRN4CL (LRRN4 C-terminal like)
- RGS20 (regulator of G protein signaling 20)
- SNHG32 (small nucleolar RNA host gene 32)
- MGAT5B (alpha-1,6-mannosylglycoprotein 6-beta-N-acetylglucosaminyltransferase B)
- SNX8 (sorting nexin 8)
- TBC1D16 (TBC1 domain family member 16)
- CABLES1 (Cdk5 and Abl enzyme substrate 1)
- ART5 (ADP-ribosyltransferase 5)
- TRPM1 (transient receptor potential cation channel subfamily M member 1)
- HSPB2-C11orf52 (HSPB2-C11orf52 readthrough (NMD candidate))
- ASB11 (ankyrin repeat and SOCS box containing 11)
- SOX6 (SRY-box transcription factor 6)
- SLC24A5 (solute carrier family 24 member 5)
- PKNOX2 (PBX/knotted 1 homeobox 2)
- SLC7A4 (solute carrier family 7 member 4)
- LNP1 (leukemia NUP98 fusion partner 1)
- TFAP2A (transcription factor AP-2 alpha)
- CDK2 (cyclin dependent kinase 2)
- KCNG2 (potassium voltage-gated channel modifier subfamily G member 2)
- VAT1 (vesicle amine transport 1)
- SPACA1 (sperm acrosome associated 1)
- TYRP1 (tyrosinase related protein 1)
- CRTAC1 (cartilage acidic protein 1)
- LRMDA (leucine rich melanocyte differentiation associated)
- RENBP (renin binding protein)
- GYG2 (glycogenin 2)
- CAPN3 (calpain 3)
- FZD9 (frizzled class receptor 9)
- ATG2A (autophagy related 2A)
- GAPDHS (glyceraldehyde-3-phosphate dehydrogenase, spermatogenic)
- ACCSL (1-aminocyclopropane-1-carboxylate synthase homolog (inactive) like)
- ANKRD53 (ankyrin repeat domain 53)
- PSPN (persephin)
- PNMA3 (PNMA family member 3)
- ADCK1 (aarF domain containing kinase 1)
- RASGRP3 (RAS guanyl releasing protein 3)
- SOX1 (SRY-box transcription factor 1)
- BTBD9 (BTB domain containing 9)
- TSPAN4 (tetraspanin 4)
- PAX3 (paired box 3)
- PIP4K2A (phosphatidylinositol-5-phosphate 4-kinase type 2 alpha)
- ST3GAL4 (ST3 beta-galactoside alpha-2,3-sialyltransferase 4)
- TYRO3 (TYRO3 protein tyrosine kinase)
- CTNS (cystinosin, lysosomal cystine transporter)
- ZNF749 (zinc finger protein 749)
- SLC6A17 (solute carrier family 6 member 17)
- MITF (melanocyte inducing transcription factor)
- OCA2 (OCA2 melanosomal transmembrane protein)
- FAM53B (family with sequence similarity 53 member B)
- ELFN1 (extracellular leucine rich repeat and fibronectin type III domain containing 1)
- CEP295NL (CEP295 N-terminal like)
- RAB38 (RAB38, member RAS oncogene family)
- ST6GALNAC2 (ST6 N-acetylgalactosaminide alpha-2,6-sialyltransferase 2)
- TMEM200C (transmembrane protein 200C)
- CRTAP (cartilage associated protein)
- TECPR2 (tectonin beta-propeller repeat containing 2)
- GPR161 (G protein-coupled receptor 161)
- C10orf90 (chromosome 10 open reading frame 90)
- AP5B1 (adaptor related protein complex 5 subunit beta 1)
- CA14 (carbonic anhydrase 14)
- R3HCC1L (R3H domain and coiled-coil containing 1 like)
- KIF25 (kinesin family member 25)
- NANOS1 (nanos C2HC-type zinc finger 1)
- CCDC140 (CCDC140 long non-coding RNA)
- HSPB2 (heat shock protein family B (small) member 2)
- EFCAB5 (EF-hand calcium binding domain 5)
- MLIP (muscular LMNA interacting protein)
- EXOC3 (exocyst complex component 3)
- VPS53 (VPS53 subunit of GARP complex)
- WTIP (WT1 interacting protein)
- HSD17B14 (hydroxysteroid 17-beta dehydrogenase 14)
- PPT2 (palmitoyl-protein thioesterase 2)
- GBGT1 (globoside alpha-1,3-N-acetylgalactosaminyltransferase 1 (FORS blood group))
- CLCN7 (Cl-/H+ antiporter 7)
- SYDE1 (synapse defective Rho GTPase activating protein 1)
- ALX1 (ALX homeobox 1)
- TRAPPC9 (trafficking protein particle complex subunit 9)
- GLMP (glycosylated lysosomal membrane protein)
- EXTL1 (exostosin like glycosyltransferase 1)
- PLCE1 (phospholipase C epsilon 1)
- SLC27A1 (solute carrier family 27 member 1)
- PMEL (premelanosome protein)
- SCARF2 (scavenger receptor class F member 2)
- ABR (ABR activator of RhoGEF and GTPase)
- PNMA6A (PNMA family member 6A)
- C16orf96 (chromosome 16 open reading frame 96)
- TSPAN10 (tetraspanin 10)
- SOX10 (SRY-box transcription factor 10)
- HACL2 (2-hydroxyacyl-CoA lyase 2)

Set: PLCE1-AS1
